GOBP_NEGATIVE_REGULATION_OF_MITOTIC_CELL_CYCLE_PHASE_TRANSITION
Homo sapiens, MSigDB 2026.2.Hs, GO biological process

negative regulation of mitotic cell cycle phase transition

Exact source: GO:1901991

Members (191):
CENPF TRIM39 PTEN DONSON ZC3H12D CDK1 BABAM2 BABAM1 FOXN3 SKA3 RPA2 ZWINT RAD17 MRE11 BRSK1 MIR29B1 SPDL1 DYNLT1 MAD2L2 ZNF830 CDK2 SPC25 TPR BUB1 TTK
FAM107A DTL CDK2AP2 TRIAP1 MIR133A1 GPNMB KNTC1 MIR30C2 PLK3 GPR132 MYO16 CDK5RAP2 TICRR FBXO31 CACNB4 CDCA8 NAE1 TEX14 TFDP3 DGKZ MIR638 GTPBP4 ATM RINT1 PRKDC
ZFYVE19 HUS1B RAD50 KLHL22 RGCC GFI1B PDIK1L PINX1 HUS1 CCND1 MIR892B CDC20 DYNLT3 PRMT2 SLFN11 DYNLRB1 BRCA1 CDKN1C MRNIP ETAA1 SKA1 LCMT1 MAD1L1 ANAPC15 TRIP13
DUSP1 RAD21 MIIP CDC14B CDC73 AVEN HASPIN TAOK3 CHMP4C WEE1 CRLF3 MUC1 BUB3 ATR INCENP PKD2 DLG1 MIR137 DYNC1LI1 TAOK1 MIR362 HEXIM2 AURKC CDC7 CCL2
ZFP36L1 CDK5RAP3 RFWD3 APC DACT1 RBL2 STK35 DYNC1I2 ZWILCH MIR15B VPS4A MIR29C DBF4 MIR451A FZR1 MIR15A MAD2L1BP FBXO5 CHFR DYNLL2 DYNC1I1 NDC80 ZNF655 AURKB BIRC5
PKMYT1 KNL1 PRAP1 NABP1 PRP4K DYNC1H1 DCUN1D3 CDKN2D SDE2 KANK2 MIR193A RPS27L NBN BRD7 BUB1B MIR26A1 KLF4 SPC24 PABIR1 MIR16-1 MIR29A RFPL1 PLK1 FHL1 MBTPS1
INHBA E2F7 JADE1 CDKN1A BARD1 CLSPN INTS3 DYNLRB2 NABP2 INIP MIR133B MAD2L1 ZNF207 CDKN2B TAOK2 IER3 CHEK1 RBL1 UIMC1 TOPBP1 TP53 ZW10 NOP53 MIR195 ABRAXAS1
ACVR1 GEN1 MIR19B1 DYNLL1 BLM NUF2 USP44 CDKN1B RB1 XRCC3 RBBP8 IK BRCC3 WAC ZFP36L2 CCNB1
